Gene set: 3-MONTH FUNCTIONAL OUTCOME IN ISCHAEMIC STROKE (MODIFIED RANKIN SCORE)
Species: Homo sapiens
Database: Enrichr library GWAS Catalog 2025
Set type: genes mapped to variants associated with a trait
Resource: https://www.ebi.ac.uk/gwas

Genes (50):
CPNE8, RPS6KA2, ZNF292, PRKG1, PLAA, HPS4, PTCH1, LMX1B, NTN4, CDH4, STT3B, TTC7B, RUNX1, A1CF, NAALADL2, CYSLTR2, CNTNAP4, DAB1, ELMOD1, CGA, LHFPL3, TANGO2, TMEM273, TCF12, SLCO1B1,
PPFIBP2, TSPEAR, DNAH8, CDH11, ALKBH8, TECTA, CRYGS, ASPHD2, TNR, SYT9, CGNL1, KCNMA1, DGKG, MTHFS, ATPSCKMT, PATJ, COL28A1, DPP10, MRPL57, RBFOX1, ZNF354A, ZNF354B, SRGAP3, OLFML1, LATS2
